Organism: Rattus norvegicus
Source: Gene Ontology annotations
Aspect: biological process
Evidence codes: IDA direct assay; IEA electronic annotation; IMP mutant phenotype; ISO sequence orthology

Genes annotated directly (7):
- Phf14 (PHD finger protein 14): acts upstream of or within, ISO
- Ptn (pleiotrophin): involved in, IDA PMID:8812110
- Isl1 (ISL LIM homeobox 1): involved in, IMP PMID:23270756
- Ctnnbip1 (catenin, beta-interacting protein 1): involved in, IEA; ISO
- Wnt5a (Wnt family member 5A): involved in, ISO
- Wnt11 (Wnt family member 11): acts upstream of or within, ISO
- Lmna (lamin A/C): acts upstream of or within, ISO

Further genes annotated to more specific terms (2):
Bmp4, Nfib

GO term: negative regulation of mesenchymal cell proliferation
Any process that decreases the frequency, rate or extent of mesenchymal cell proliferation. A mesenchymal cell is a cell that normally gives rise to other cells that are organized as three-dimensional masses, rather than sheets.
Identifier: GO:0072201
Parent terms: is a negative regulation of cell population proliferation; is a regulation of mesenchymal cell proliferation
Regulates: negatively regulates mesenchymal cell proliferation
Child terms with annotated genes: negative regulation of mesenchymal cell proliferation involved in ureter development (1); negative regulation of mesenchymal cell proliferation involved in lung development (2)
